Organism: Mus musculus
Source: Enrichr library ENCODE TF ChIP-seq 2015
Set type: target genes near binding peaks of a transcription factor in ChIP experiments
Resource: http://genome.ucsc.edu/ENCODE/downloads.html

Genes (1261):
Msh4, Gm3336, Tmem131, Syde1, Unc93b1, Crygc, Sftpd, Ctsb, Rmi1, Cadm4, Mir3099, Padi6, Zfp617, Rian, Ly6g6f, Grin1, Naaa, Atpaf2, Ppp2r5c, 1700009C05Rik, Ap1m2, Nup188, B3gat1, Gckr, Slain1os,
Cln3, Cldn11, Acvr2b, Ubxn7, Lctl, Krtap2-22, Arl2, Siglecg, Atf7ip, Amdhd2, Gm13288, Senp8, Swi5, Osbpl1a, Tasp1, Or10am5, Bex3, Bccip, Rev1, Ccdc9, Hapln4, Tmem247, Chst2, Camk4, Mxd4,
Ythdf1, Gatd3a, Arhgef15, Dctn4, Mthfr, Abhd16b, Dcpp1, Pcdhb6, Sppl3, Disc1, Cdk15, Uqcc5, Iqcf3, Rnaseh2c, Cfap221, Mir3474, Top3a, Iqcf5, Gm11166, Aldh3a2, Il3ra, Erich1, Itga11, Cyren, Ndel1,
Napb, Abhd17b, Or2ag1, Slc35h1, Ankrd16, B930059L03Rik, Pygm, Muc5ac, Rn4.5s, Tdg, Tmc6, Dnajc13, Tom1, Aspscr1, Lrrc4b, Glyr1, Rhoj, Pip4p1, Amh, Ubxn4, Pelo, Slc49a4, Tmem116, Atp6v1c1, Mir876,
H2bc26, Kcnb1, Prpf39, Stub1, Gabarap, STRA13, Hnrnpul1, D630045J12Rik, Mga, Gmppa, Camk2a, Mnmip1, Ffar3, Mir375, Trpm7, Snhg14, Clpp, Htr3b, Leng9, Sfrp2, Tmed10, Hcrtr1, 5730435O14Rik, Crip1, Kbtbd2,
Chaf1a, Mmp20, Orai2, Nptn, P3h1, Snord88c, Plec, Zbtb40, Pisd-ps3, Lsr, Slc72a1, Sumf1, Dmbt1, Odf2, Smndc1, Dbp, Mpp7, Thumpd2, Tmem63a, Nme6, Prkcsh, Dbndd1, Lmod1, Prpf3, Snord34,
Ccdc91, Ubap2l, 4931440J10Rik, Gtf2f1, Mapre1, Enpep, Retn, Pibf1, 4931431B13Rik, Il33, Srgap3, Sir2l1, Cfap263, Tmem127, Retreg2, Med13, Parn, Slc30a5, Zfp157, Gm6607, Vps11, Espl1, Serpind1, Rfesd, Spg11,
Ip6k1, Nos3, Thoc1, Nova2, Scaper, Pgap3, Dvl1, Mir5100, Stard4, Wfdc8, Serf2, Adissp, Trappc12, Gm13278, E130304I02Rik, Gnasas1, Adrm1, Zfp982, Sp140, Sae1, Zdhhc16, Adamts6, Btbd35f7, Zfp575, Gga2,
Zfp936, Cnot11, Vps50, Phf20, Egr2, Wdr19, Ttyh1, Cryga, Plekhg6, Gtf2a1, Acap2, Ptma, Hypk, Fam174b, Golga2, Tpp2, Gm5082, Fah, Cdk5r2, Gm16702, Mast1, Tfap2a, Trhr2, Cd79b, Scaf1,
Asic2, AW549877, Or10g3b, Hps3, Rps6kl1, Gigyf2, Depdc1b, Gata5os, Dusp6, Dyrk1a, Adhfe1, Wif1, Rae1, Tmem19, Ceacam-ps1, Or51af1, H2-M10.5, 1700012B09Rik, Pfdn4, Krtap10-20, Ddx51, Tmem185b, 1700045H11Rik, Natd1, Gns,
Pnpla7, Atp6v1f, Slc25a44, Krtap3-2, Ttc9b, C87436, Dcph1, Alpi, Six3os1, Nanp, Hcar1, Spsb3, Zfp655, Cdk14, Gata5, Atxn7l2, Rbbp6, Atp6v0d1, Mbd3l2, C1qbp, Naa40, Gimap5, Comtd1, Scamp3, 2310010J17Rik,
Tmem126b, 1700084E18Rik, Snord116l1, Fgf23, Ndufa7, Med28, Zfp526, Trmt61a, Tnk2, Mir184, Kdm4b, Lztfl1, Vmn2r29, Ivns1abp, Ubl5b, Ethe1, Ube2q1, Anln, Ptbp1, H2bc11, Dpp7, C2cd4c, Arhgap12, Dzip1, 4933427D14Rik,
Nefm, 1700001L05Rik, Znrd2, Hlcs, Rpusd4, Itih1, Rpusd2, Atg3, Ccdc126, Parp6, Nrros, Washc2, Twist2, Iqsec3, Dnajb11, Pdcd2l, Polr3a, Ttk, Rrs1, Gpr6, Kat7, Mien1, Ilf3, Zswim4, Npm2,
Dock6, Sp140l2, Eef2, Eif5b, Arhgap45, Ap5z1, Nat14, Ints5, Ahcyl2, Cfap20, Rida, Scn4a, Bok, En1, Nradd, Mknk2, Pcdhb12, Erich4, Mpp4, Taco1, 4930563E22Rik, Apex1, Ptf1a, Uggt2, Mindy1,
Rrn3, H4c2, Atp6v1a, Nudt9, Trmt10a, Opn3, Mrpl23, Ppat, Ybey, Zfp536, Wfikkn2, Fam168b, 0610040B10Rik, Tceal8, Slc22a14, Osbpl8, 4930413G21Rik, Camsap3, Lrp3, Rpap3, Tbc1d20, Clcnka, Six3, Zfand2b, D8Ertd738e,
Trmo, Mterf3, Trak1, Fzd5, Hbq1a, Fcna, Cyth3, Prkar2a, C1d, Sfi1, Dsn1, Mfsd1, Zfp974, Gm13546, Vcp, Ren2, Selenok-ps1, Fam216a, Mir3087, Lrrn4, Phyhip, Cstf2t, Sec23ip, Eif1, Tomt,
Rbbp8nl, Ptpn20, Lamp1, Sp140l1, Gm10406, Sspn, Nr1d2, Gm13285, Rn45s, Pycr2, Mir5130, Washc4, Vps33a, Dnajb9, Kbtbd7, Adh4, Aspdh, Capn7, 2410137M14Rik, Eif2s1, Spaca4, Brsk1, Adam10, Tpp1, Trappc6a,
Treml2, Cecr2, 1700020L24Rik, Pcdha9, Txndc12, Sgsh, Xrra1, Irs2, Krtap4-13, Hspa1a, Ly6g6e, Rpp38, Atf1, Bcl2, Sec11a, Dscam, Or6b2b, Clcn4, Masp2, 4930444P10Rik, Or6ae1, Lrrc45, Zbtb47, Usp38, Abcg2,
Rcor1, Gucy1a1, Zfp939, Sptbn4, Hs6st1, Ghsr, Tef, Nek2, Coq8a, Hs1bp3, Slc33a1, Nadk, Zfp91, Npas1, Snhg15, Ralb, Cep295, Cmtm5, Mttp, Abo, Cfdp1, Akap11, Kcnab2, Mcrip1, Sphk1,
Or9s23, Mcoln1, Tsen15, Tchp, Aurka, Timm13, Neurog2, Urgcp, U05342, Rad50, Mir1894, Xylb, Itih4, Necab3, Aldh9a1, Stt3a, Or1ad6, Rtl6, Zfp316, Zfp507, Cd6, Zc3h3, Gdf10, Fig4, Glipr2,
Gdpgp1, Gtf2h1, Crtap, Sned1, Ltap1, Snord35b, Megf8, Zfp956, Ptdss1, Mff, Hnrnpk, Trmt6, Or11m3, 1700009J07Rik, Ptbp2, Klf4, Tbccd1, Gorasp1, Pisd-ps1, Myh7, Cep41, Mir320, Mt2, Morc2a, Neu1,
Pdcd6ip, Or2a20, Cstf1, Oser1, Cyp24a1, H2-Q7, Lgals4, Smarca5, Socs2, H4c9, Gpr25, Slc26a11, Gm13289, Cidec, Rps11, H2ac15, C130036L24Rik, Cers6, Dhx35, Mcm3ap, Snrpa, Zfp39, Polr3d, Gnpda1, Pold1,
Cops7a, Kif5a, Galk1, Vdac2, Gm1995, Pla2g12a, Mir337, Bbc3, Mrpl47, Slc26a2, Gm13279, Gpatch3, Dbx1, Trim52, Tex10, Cdc14a, Zfp367, Pnma8a, Zfyve26, H2-Q6, Fev, Spib, Taf12, Max, Slc2a4rg-ps,
Ttc21a, Lefty1, Plin2, Or52a5, Coq3, Atp6v0e, 1700028B04Rik, Synrg, Cipc, Exosc7, Cyp2f2, Fbh1, Or2c1, Cx3cr1, Samm50, Scap, B3galt6, Med11, Tulp2, Tlr6, Napa, Nrxn3, Rhot2, Gm13275, Slc22a8,
Ten1, Gm13290, Coa7, Snord88a, H2bc15, Scn1b, Irs1, A230070E04Rik, Rad9a, Btnl2, Stk4, Cluh, Abcf1, Mir22hg, Zfp981, Adora1, Pcdh8, Cyp2c69, BC024978, Prmt3, Rps28, Stt3b, Nppc, Guk1, Cd2bp2,
Atp6v0b, Vac14, Klhl42, Dnajc8, Oxt, Oplah, Mtch2, Synm, Bax, Amhr2, Pcdhgb2, Lsm4, Cfc1, Trappc8, Crlf2, Lactb2, Picalm, Tubb2a, Wdr27, Krtap10-24, 1600014C10Rik, Ccl1, Utp14b, Sergef, C030006K11Rik,
Grp, Mir684-1, Zzz3, Selplg, Tmem181a, AI450353, Klhl25, Cd247, Zfp821, Kidins220, Slfn10, Aen, H2-K1, Fbxo33, Hspa1b, Dnah6, Gm3086, Aars1, Igfbp6, Immt, Zbtb42, Trim47, Igf2r, Smc1b, Sik3,
Gm3500, Or12j2, Clpsl2, Spring1, Cdk20, Slc45a1, Dvl2, Slc13a2os, H2ac25, Plvap, Wfdc6b, Sc5d, Abcc8, Mir138-1, Ddias, Slc38a9, Rdh11, 1700008J07Rik, Zc3h4, Tmem52, Zdhhc3, Or2y14, Cldn4, Fsip1, Fat4,
Tbc1d13, Thrap3, Ptgir, Lgals6, Fem1al, Rbks, Ccnyl1, Zdhhc4, Laptm4a, Slc1a7, Gm19345, 6430548M08Rik, Nfix, Chlsn, Fam227b, Thap11, Tmem270, Drc4, Psmg4, Tafa4, Prlhr, Mief2, Espn, Sbno1, Or2bd2,
D030028A08Rik, Fscn2, Colgalt2, Btf3l4, Bicra, Cc2d1b, Hps1, Rnasek, 1700113A16Rik, St6galnac1, Crygd, Fam53a, Sirt6, Or3a10, Strn3, Bmp2k, Bcas3, Lrrc24, Ndufb5, Lime1, H2-Q9, Lrpprc, Alox5ap, Ctsa, Tektip1,
Uqcc6, Cib1, Bloc1s1, Wars2, Hspb6, Pten, Gm2762, Mansc4, Wdr77, Ushbp1, Gid4, Nrdc, Zfp184, Atp5mc1, Slc36a1, Fos, Pcdhgb1, Eef2k, Commd4, Slc35a5, Commd9, Tmem151a, Kcnn4, Erp29, Rragc,
Tnfrsf13c, Gpbar1, Coq10b, Gatb, Lamtor1, Vapa, Pon1, Slc7a4, Zfp764, Mepce, Lypd5, Or2z9, Zfp710, Fadd, 4933427I22Rik, Qki, Tnip1, Aasdhppt, Cilp2, Fam240a, Xkr5, Akr1c21, Sub1, Med31, Tmem80,
Tmem181b-ps, Eif5a2, Snord116, Serinc4, Nphp4, Lrrc8a, Myo1h, Dmpk, Osgep, A630089N07Rik, Hip1, 2700054A10Rik, Rps29, Bloc1s3, Cyrib, Fat1, Tcf7, H2-Q8, Ephb1, Chchd3, Txn2, Brd2, Nme1, Drd1, Rab10os,
Etnk2, Abca2, Sack1c, Arhgap35, 1700057H15Rik, Paics, Hnrnpm, Relb, Grifin, Herpud2, Dolk, Pde1b, H2ac11, Grid1, Zbtb8os, Pls1, Gm2093, Fibcd1, Togaram1, Hnrnph2, Gm6682, Grik5, H2-Q1, Pisd-ps2, Myo9a,
Slc16a13, Hmox1, Gm13034, Wdr81, Acsl3, Cdk4, Rorc, Plbd2, Krtap4-21, Grn, Mag, Gla, Tram2, Izumo1, Trex1, Slc22a13, Zranb2, Krtap10-31, Gpr55, Mir1964, Klhl28, Prm1, 9530052E02Rik, Armc9, Kbtbd3,
Lonp1, Stmn1, Rmc1, Tnfsf10, Babam2, Sphkap, Rccd1, 4930546K05Rik, Tmod3, Crebrf, Ankrd24, 1110059E24Rik, Nubp2, E130317F20Rik, BC107364, Ntn5, Slc4a3, Gm19461, Tdpoz2, 4933436E23Rik, Wdr62, Ryk, Pias4, Tnpo2, Ripor3,
Cd160, Tbcel, Lrrc39, Slc6a12, Ube2d-ps, Or2y7, Msto1, Nol6, Ptpn23, Catsperd, Clcn7, Ubald1, Cpeb4, Tnrc6c, Vps8, Stx6, Klhdc7b, Vps16, Uros, Mir3088, Prss44, Rbm48, 6820431F20Rik, Ube2g1, Galt,
Uvrag, Clcn2, Lingo4, Rmnd1, Ints6, 1700042G15Rik, Fam228a, Pdzk1, Lama5, Naa50, Fam117a, Zfp292, Dgkh, Gm1604b, Trim14, Snord37, H2az1, Rnasel, Or2t46, Hspbap1, Or13a1, Spcs2, Glb1, Tars1, Rab29,
Lmtk3, Ubn1, Cahm, Eml4, 2810408I11Rik, Bpifa3, Krtap9-5, Gba1, Eef1a2, Armcx1, Ube2q2, Neurl2, Tgm3, Spic, Pmf1, Ube2b, Apobr, Ren1, Dedd2, Cldnd2, Fgd4, Ltb, Eif4g1, Eif4h, Pcdhgb5,
H2-DMa, St6galnac3, Dux, Slc5a6, Gadd45g, Pip5k1a, Pcgf5, Gpn3, Hps5, Pold4, 9430038I01Rik, Dhrs4, Pitrm1, Snord116l2, Sox18, Xpot, Depdc1a, Vps18, Ctsd, Rras, Rhof, Impact, Aph1a, Serpina3n, Rab32,
Rgs20, Rab3il1, 1600012H06Rik, Dync2li1, Ddx19b, Ankrd12, Ogfod2, Ccl20, Gm7609, Kazald1, P2ry14, Mrps18b, Hdgf, Cnppd1, Zfp207, Ubc, Dnajc16, Tbc1d22bos, Dtnbp1, Htra1, Zcwpw1, Ddx39a, Lect2, Exosc1, Trim7,
Gmfb, Arl9, D4Ertd617e, Slc39a3, Nucleolin, Capn10, Nrxn2, Krtap12-21, Rab3gap2, Git2, Nhlrc4, E530011L22Rik, U2af2, Kcnk6, Hamp, Tmc8, Krtap4-25, Adar, Errfi1, Cab39, Mir26b, Cuta, Wbp2, Mesp1, Nanog,
Slc16a1, Or7a35, Gng8, Kcnq5, Fut2b, Elmo3, 4930515B02Rik, Marchf8, Or51q1c, Zfp1003, Taf6l, Ipo9, Mc3r, Arpc5, Neat1, Mknk1, Slc25a21, Lif, Ciao1, Exoc6b, Nagpa, Mcm8, Mrpl41, Mettl21a, Gcat,
Saxo4, Thap1, Zfp729a, Fbxl22, Noc4l, Slc12a6, Mrm1, Pex1, Shmt1, 4930515G01Rik, Sdad1, Ap2m1, Gm13277, Cetn3, Hspa1l, BC055402, Polr2h, Fam187b, Tmem192, Kcnn1, Psmb3, Dnajb2, 9430041J12Rik, Pank3, Glyctk,
Ppp1r14b, Or10ak12, Sftpc, Atic, Pgrmc2, Kansl1l, Pcdhb16, AA465934, Mesp2, Atxn3, Spryd4, Ppp1r27, Mir149, Pgap4, Nup50, Crtc1, Tspo2, Ntsr2, Selenos, Sdf4, Qrich2, Pgk1, Slc43a1, Kctd12, Pnpo,
Ssu2, Dusp7, Pepd, 5730420D15Rik, Smcr8, Mmp27, Jmy, Gm10825, Rabep1, Dhx37, Mtdh, Gtf2ird2, Clcn6, Pced1a, Tmppe, Eif4e, Mro, Prx, Nr4a3, Slc25a46, Cacna1e, Def8, Otos, AI854517, Ceacam3,
Kdm6a, Sfxn1, Rex1bd, Pop1, Adgrf2, Lmtk2, Tcp11l2, Gm5424, Slc37a4, D930028M14Rik, 3000002C10Rik, Zmym6, H2-M10.2, Gm6194, Rab11fip1, Minpp1, Lgi4, Neu4, Rnft2, Atraid, Fut9, Acox1, Stxbp2, Gm805, Mir1249,
Atp5if1, Pycr3, Ankrd13a, Ap4s1, Akap19, Mir150, Zfp738, Adra2c, Tbc1d5, Asic4, Dnase1l2, Cd3e, Tas2r137, Wipi1, Qtgal, Atp5pb, Sult2a1, Yod1, Snord35a, Mir1956, Tug1, Cltc, Mydgf, Pla2g6, Prcp,
Acta1, Ctla2b, Mir3082, 4930563M20Rik, Zfp566, Derl3, H4c14, Kat5, Trim71, Chi3l1, Calr, Zbtb38, Ubxn1, Hmgcl, Atp6v1d, Lmnb1, Nptx1, 3110009F21Rik, Nmnat3, Man2c1, 1810014B01Rik, 6430706D22Rik, Dnal4, Tada2a, Slc38a7,
Zdhhc24, Castor1, Mir3100, Snx8, Txndc9, Atp4a, Rlbp1, Tnik, Dnajc27, Rad51b, Ddx11, Nsmf, Hoxc11, Chpt1, Sgo1, Rbm15b, Stx4a, Ppp1r10, Tdg-ps2, Fzd7, Atp6v1h, Blvrb, Dyrk1b, Gstm4, Flii,
Ribc2, Slc20a1, Cd164, Tubb5, Odad3, Gm11762, Rbbp4, Or3a1, Zfp62, Lrrc58, Ccer2

Gene set: GATA2 G1E-ER4 mm9
